Structure: cortical amygdaloid nucleus
Species: Mus musculus
Database: Alliance of Genome Resources curated wild-type expression
Identifier: EMAPA:35254
Parent terms: is a amygdaloid nucleus; part of amygdala
Child terms with annotated genes: posterolateral cortical amygdaloid nucleus (6); posteromedial cortical amygdaloid nucleus (8)
Aspect: anatomical structure

Genes expressed here (17):
- Elmo1 (engulfment and cell motility 1): (TS28, RNA in situ) PMID:31521773
- Plxna1 (plexin A1): (TS27, RNA in situ) PMID:11241833
- Slc29a4 (solute carrier family 29 (nucleoside transporters), member 4): (TS28, RNA in situ) PMID:17408864
- Elmo2 (engulfment and cell motility 2): (TS28, RNA in situ) PMID:31521773
- Ahi1 (Abelson helper integration site 1): (TS28, immunohistochemistry) PMID:18785627
- Plxna3 (plexin A3): (TS27, RNA in situ) PMID:11241833
- Epha5 (Eph receptor A5): (TS28, knock-in reporter) PMID:19326470
- Dmrtb1 (DMRT-like family B with proline-rich C-terminal, 1): (TS28, RNA in situ) PMID:41630050
- Lsamp (limbic system-associated membrane protein): (TS28, knock-in reporter) PMID:24633737
- Npy (neuropeptide Y): (TS27, immunohistochemistry) PMID:19177517; (TS28, immunohistochemistry) PMID:19177517
- Sst (somatostatin): (TS28, immunohistochemistry) PMID:19177517; (TS27, immunohistochemistry) PMID:19177517
- Lrrk2 (leucine-rich repeat kinase 2): (TS28, RNA in situ) PMID:20403420
- Wfs1 (wolframin ER transmembrane glycoprotein): (TS28, RNA in situ) PMID:24694561; (TS27, RNA in situ) PMID:24694561
- Scgn (secretagogin, EF-hand calcium binding protein): (TS27, immunohistochemistry) PMID:20529129
- Elmo3 (engulfment and cell motility 3): (TS28, RNA in situ) PMID:31521773
- Ptpru (protein tyrosine phosphatase receptor type U): (TS28, RNA in situ) PMID:9510027
- Gad1 (glutamate decarboxylase 1): (TS28, knock-in reporter) PMID:20529129

Further genes annotated to more specific terms (8):
Tlr7 Slc6a1 Gpr26 Med1 Adam11 Tafa1 Bcl11b Slc17a5
